microRNA set: SFRP1
Species: Homo sapiens
Database: miEAA, NPInter mature

microRNAs (30):
- hsa-miR-101-3p
- hsa-miR-10b-3p
- hsa-miR-1182
- hsa-miR-1266-5p
- hsa-miR-19a-3p
- hsa-miR-19b-1-5p
- hsa-miR-19b-2-5p
- hsa-miR-2052
- hsa-miR-208a-3p
- hsa-miR-302b-3p
- hsa-miR-302c-3p
- hsa-miR-3140-3p
- hsa-miR-3155a
- hsa-miR-3158-3p
- hsa-miR-3163
- hsa-miR-331-3p
- hsa-miR-335-3p
- hsa-miR-378a-3p
- hsa-miR-378c
- hsa-miR-4260
- hsa-miR-431-5p
- hsa-miR-4318
- hsa-miR-4329
- hsa-miR-484
- hsa-miR-509-3-5p
- hsa-miR-509-3p
- hsa-miR-579-3p
- hsa-miR-592
- hsa-miR-606
- hsa-miR-890
